microRNA set: WP553 Calcium Regulation in the Cardiac Cell
Species: Mus musculus
Database: miEAA, miRWalk Pathways mature

microRNAs (37):
- mmu-miR-181a-5p
- mmu-miR-24-3p
- mmu-let-7b-5p
- mmu-miR-19b-3p
- mmu-miR-340-5p
- mmu-miR-149-5p
- mmu-miR-206-3p
- mmu-miR-7b-5p
- mmu-miR-136-5p
- mmu-miR-34b-5p
- mmu-miR-1a-3p
- mmu-miR-219a-5p
- mmu-miR-134-5p
- mmu-miR-190a-5p
- mmu-miR-22-3p
- mmu-miR-122-5p
- mmu-miR-26a-5p
- mmu-miR-301b-3p
- mmu-miR-124-3p
- mmu-miR-758-3p
- mmu-miR-145a-5p
- mmu-miR-362-5p
- mmu-miR-148a-3p
- mmu-miR-451a
- mmu-miR-15a-5p
- mmu-miR-425-5p
- mmu-miR-148b-3p
- mmu-miR-152-3p
- mmu-miR-223-3p
- mmu-miR-541-5p
- mmu-miR-30e-5p
- mmu-miR-297a-5p
- mmu-miR-9-5p
- mmu-miR-142a-3p
- mmu-miR-324-3p
- mmu-miR-143-3p
- mmu-miR-17-5p
